# Lipidemias

Organism: Homo sapiens
Source: DisGeNET, curated associations
Class: Finding

Associated genes (17):
- ADRB2 (adrenoceptor beta 2): score 0.30; CTD; 1 papers
- ADRB3 (adrenoceptor beta 3): score 0.30; CTD; 1 papers
- APC (APC regulator of Wnt signaling pathway): score 0.30; CTD; 1 papers
- APOB (apolipoprotein B): score 0.30; CTD; 1 papers
- APOE (apolipoprotein E): score 0.30; CTD; 4 papers
- CETP (cholesteryl ester transfer protein): score 0.30; CTD; 1 papers
- GCG (glucagon): score 0.30; CTD; 1 papers
- IRS1 (insulin receptor substrate 1): score 0.30; CTD; 1 papers
- LDLR (low density lipoprotein receptor): score 0.30; CTD; 2 papers
- LEPR (leptin receptor): score 0.30; CTD; 1 papers
- LIPC (lipase C, hepatic type): score 0.30; CTD; 1 papers
- LMX1B (LIM homeobox transcription factor 1 beta): score 0.30; CTD; 1 papers
- LPL (lipoprotein lipase): score 0.30; CTD; 1 papers
- NOS3 (nitric oxide synthase 3): score 0.30; CTD; 1 papers
- PPARA (peroxisome proliferator activated receptor alpha): score 0.30; CTD; 1 papers
- NEIL1 (nei like DNA glycosylase 1): score 0.30; CTD; 1 papers
- PPARGC1B (PPARG coactivator 1 beta): score 0.30; CTD; 1 papers

UMLS: C1706412
